# retinal macular dystrophy 2

Organism: Xenopus laevis
Source: Alliance of Genome Resources disease annotations
Evidence codes: IEA electronic annotation

A retinal macular dystrophy characterized by slowly progressive ''bull's eye'' maculopathy, mild visual impairment, and central scotomata that has material basis in heterozygous mutation in the PROM1 gene on chromosome 4p15.32.

Associated genes (1):
- prom1.L (prominin 1 L homeolog): implicated via orthology, IEA based on PROM1 (Hsa)

Identifier: DOID:0070517
Synonyms: MCDR2; retinal macular dystrophy type 2
Parent terms: is a retinal macular dystrophy
